Organism: Homo sapiens
Source: miEAA, miRTarBase mature

microRNAs (23):
hsa-miR-1228-3p, hsa-miR-1234-3p, hsa-miR-1285-3p, hsa-miR-149-5p, hsa-miR-196a-3p, hsa-miR-25-3p, hsa-miR-3065-5p, hsa-miR-3187-5p, hsa-miR-32-5p, hsa-miR-363-3p, hsa-miR-367-3p, hsa-miR-425-3p, hsa-miR-4325, hsa-miR-5189-5p, hsa-miR-612, hsa-miR-661, hsa-miR-6850-3p, hsa-miR-6860, hsa-miR-7107-5p, hsa-miR-7703, hsa-miR-92a-3p, hsa-miR-92b-3p, hsa-miR-939-3p

microRNA set: C1orf35
